Curated Gene Ontology annotations of one organism
Evidence codes: EXP inferred from experiment; IDA direct assay

L-tyrosine 2,3-aminomutase activity (molecular function, GO:0050368)
- tam (Tyrosine 2,3-aminomutase): enables, IDA PMID:19222035

ammonia-lyase activity (molecular function, GO:0016841)
- tam: enables, IDA PMID:19222035

histidine ammonia-lyase activity (molecular function, GO:0004397)
- tam: NOT enables, IDA PMID:19222035

tyrosine ammonia-lyase activity (molecular function, GO:0052883)
- tam: enables, EXP PMID:19222035

toxin biosynthetic process (biological process, GO:0009403)
- tam: involved in, IDA PMID:19222035

Organism: Myxococcus sp. Mx-B0
